Organism: Xenopus laevis
Source: Gene Ontology annotations
Aspect: molecular function
Evidence codes: IEA electronic annotation

Genes annotated directly: enables, IEA (11):
grk1.L grk5l.L grk5.S grk5l.S grk1.S grk7.L grk4.L grk6.L grk7.S grk4.S grk6.S

GO term: G protein-coupled receptor kinase activity
Catalysis of the reaction: ATP + G protein-coupled receptor = ADP + G protein-coupled receptor phosphate.
Identifier: GO:0004703
Synonyms: G protein coupled receptor phosphorylating protein kinase activity; G-protein-coupled receptor phosphorylating protein kinase activity; GPCR phosphorylating protein kinase activity
Parent terms: is a protein serine/threonine kinase activity
Child terms with annotated genes: rhodopsin kinase activity (4)
